Organism: Homo sapiens
Source: Harmonizome
Sets of proteins targeted by drugs by data aggregation

ROS1, ALK (UNECRITINIB)
AQP1 (REMLARSEN)
ADK, SNCA, YES1, ATAD5 (ABT702)
ZNF217, CTNNB1, AKT2, AKT3, AKT1, NFE2L2 (TRICIRIBINE; A nucleoside analogue in which the nucleobase portion is a 1,4,5,6,8-pentaazaacenaphthylene ring system substituted with an amino group at position 3, and a methyl group at position 5 and is bound to the beta-D-ribofuranosyl moiety by an N(1)-glycosidic linkage. (Chemical Entities of Biological Interest Ontology, CHEBI_65310))
HDAC7, HDAC5, HDAC4, HDAC9 (TMP269)
AR (DODECYL GALLATE)
ADRB1 (METOPROLOL FUMARATE)
C5 (TESIDOLUMAB)
ACE, CHRM5, CHRM4, CHRM2, CHRM3, CHRM1 (ACETYLCHOLINE)
BAZ2A, BAZ2B (BAZ2-ICR)
AQP7, AQP3 (AUPHEN)
BRS3 (BAG-1)
AKR1B1 (TECTORIGENIN)
NFE2L2, AR (ISOFLUPREDONE ACETATE)
BRD4 (NHWD-870)
BTK, JAK3 (POSELTINIB)
TUBB (ISO-FLUDELONE)
HTR6 (PRX-07034)
ADORA3, ADORA2A (LJ-4517)
CRH, HNF4A, CAMK2G, BDNF (MEDICATION)
POLK, ALDH1A1, EHMT2 (ANTHRALIN)
BTK (ZELEBRUDOMIDE)
ADRB2 (PW2101)
CYP3A7, PGR, NR1I2, ESR1, AR (ETONOGESTREL)
AR (DIMETHOMORPH; A mixture of (E)- and (Z)-dimethomorph in an unspecified ratio. It is used as a systemic fungicide used on vines, potatoes, and greenhouse crops; only the Z isomer has fungicidal activity. (Chemical Entities of Biological Interest Ontology, CHEBI_81848))
AKR1C3 (KV-37)
CTSL (D6-3)
ADORA2A (PBF-999)
ADGRG2 (NB23-BI)
ADRB3 (AMIBEGRON HYDROCHLORIDE)

Collection: DGIdb Drug Targets 2026
